Transcription factor: LMX1B (LIM homeobox transcription factor 1 beta)
Species: Homo sapiens
Database: ChEA3 tissue library, cervix
Content: genes co-expressed with the factor in samples of this tissue

Co-expressed genes (300):
CCDC28A-AS1 PADI4 GSTT4 SLC17A7 ZIM3 ARL5C XXBAC-BCX105G6.12 KCNJ16 COL9A1 POLN SLC36A2 PTPN7 CELP MTFMT PCDHA9 ZNF250 CLCN3P1 ZNF540 ZNF439 ZNF726 GNGT1 DEPDC4 NOS2P3 DTWD2 ZNF20
SUN3 KCNMB2 RSPH3 CA5A ZNF829 FSD1 HERC2P8 GP2 ZSWIM7 CCDC141 ZNF677 HERC2P5 GDF5-AS1 TUBA5P ZNF114 FAM151B RP11-74M13.4 EXD1 GUSBP5 CPAMD8 RP11-648O15.1 TAF8 RIMKLA TMEM108 ZNF101
WDR93 SULT2A1 DYNC2LI1 ZNF432 RP11-231P20.6 SKA2P1 FBXL18 CTB-134H23.3 AIRIM IPO5P1 TRUB2 FBXO40 TBXA2R NSG1 EPHA10 LRRC37A5P CYP2B6 LRRTM4 NOTO COL28A1 CFAP107 MDS2 LAMB4 ZNF461 USP9Y
AC009967.3 TBC1D27P CH17-125A10.1 ACSBG1 RP11-457M11.6 FAM197Y2 MYH13 AC068044.1 RP11-153M7.3 ZNF716 MYH4 KRT18P51 OR7E21P MCHR2 CCDC60 SNX18P14 ZIC4 RAC1P4 ATP12A AC126365.1 SPTSSB SNX18P12 KRT8P24 RBMXP2 KRTAP5-4
HNRNPABP1 RP11-417N10.5 RP1-140J1.4 INSL3 HAVCR1 THEMIS OLA1P2 LGALS14 RP11-262D11.2 PPIAP13 SLC39A5 BCAS4 ZNF667 HNRNPA1P43 CTD-2349B8.1 SUCLG2P4 GNRHR2 DMGDH PRORY NBEAP1 TRPV1 MYL10 UGT2A1 RP11-1016B18.1 FREM2
KNG1 NOXO1 GLYATL2 C6orf141 ZFP2 LRRC43 RASL10A TLR7 ARHGAP42P4 SNX29P2 WFDC11 ABCC13 ZNF487 RP11-805F19.4 GOLGA2P9 TEKT3 OPA3 PLPPR3 RGS11 BCORP1 CCDC144NL AC138517.6 P2RX2 RAB36 DMC1
IFT22 GFRA1 COX18 RP11-229P13.2 DSCAM TNFSF14 KANK3 EEF1A1P5 NRROS RAMP3 RP11-455G16.1 NRL TTLL10 BHMT SYT5 RP11-542C16.2 AS3MT CYCSP35 SLC19A3 GPR4 AL354828.2 ILKAP CEP112 KCNK3 ZNF554
GFRAL RPL12P42 RP11-586D19.1 PCP4 GABPB2 SSTR2 CLN8 RP11-756P10.3 NEURL3 PDE1B STARD10 RPS11P6 PPP1R14BP2 RP11-597D13.7 PLEKHB1 RP11-553P9.1 RP4-673D20.3 OTUD6A LLNLF-173C4.1 PPP5D1P RP3-499B10.3 PMCHL2 BDKRB1 SHANK2 RP5-1000K24.2
FAM180A SEPTIN14 CTC-429P9.4 TIPE3 LYRM4 AMD1P4 LRMDA KRT8P11 KCNA7 PLIN5 TMEM266 TMEM41B KRT8P18 CRCP FHIT MBD5 AC004076.7 DNM1P46 BCAS3 IQCN TMC1 VSIG1 TRIM69 RP11-333E13.4 MITD1
ZNF99 RP11-302B13.1 TSLIG3C SLC14A1 ZNF8 NLGN4Y HTN1 GTF2IRD2P1 PPM1D RELN ZNF875 WNT9B NPM1P27 SLC67A2 AC098614.2 CFAP91 KCNJ6 RP13-198D9.4 METTL2B NIBAN3 GTPBP10 CLN3 CDC5L FANCD2OS SLC30A8
SLC35E2A AP006285.1 AP006285.2 AC092933.4 DZANK1 RNF223 CHRNA3 TMEM80 SRP72P2 AC145141.1 CTC-559E9.6 CATSPER2 CCDC150 FAM221A PLEKHM1P1 ZNF264 ENPP6 C2 TMEM86A MSRA AC027612.3 ABHD1 PANO1 NPAP1P2 NAP1L1P1
SLC27A5 DCC NMUR1 ILDR1 LRRC57 AC004953.1 NRK ORAI2 DOCK8-AS1 TMEM116 GAL3ST4 WDR17 TULP2 TFF1 IDI2 ZDHHC8BP L2HGDH SHH ZDHHC24 CCL16 FER1L4 BCAS1 GPR27 TSPAN19 SPN
